Disease: obstructive sleep apnea
Species: Drosophila melanogaster
Database: Alliance of Genome Resources disease annotations
Description: A sleep apnea that is characterized by repeated collapse and obstruction of the upper airway during sleep, which results in reduced airflow (hypopnea) or complete airflow cessation (apnea), oxygen desaturation, and arousals from sleep.
Identifier: DOID:0050848
Synonyms: obstructive sleep apneas; obstructive sleep apnea syndrome; OSAHS; Sleep Apnea Hypopnea Syndrome; upper airway resistance sleep apnea syndrome
Parent terms: is a sleep apnea
Evidence codes: IEA electronic annotation

Associated genes (33):
- Ho (Heme oxygenase): marker via orthology, IEA based on HMOX1 (Hsa)
- Appl (beta amyloid protein precursor-like): marker via orthology, IEA based on APP (Hsa)
- CtsL3 (Cathepsin L3): marker via orthology, IEA based on CTSS (Hsa)
- Spn28Dc (Serpin 28Dc): marker via orthology, IEA based on SERPINE1 (Hsa)
- Ance-2 (Ance-2): implicated via orthology, IEA based on ACE (Hsa)
- Acer (Angiotensin-converting enzyme-related): implicated via orthology, IEA based on ACE (Hsa) | marker via orthology, IEA based on Ace (Rno)
- Ance-4 (Ance-4): implicated via orthology, IEA based on ACE (Hsa)
- Muc12Ea (Mucin 12Ea): marker via orthology, IEA based on MUC1 (Hsa)
- Dif (Dorsal-related immunity factor): marker via orthology, IEA based on RELA (Hsa)
- Hr96 (Hormone receptor-like in 96): implicated via orthology, IEA based on VDR (Hsa)
- SerT (Serotonin transporter): implicated via orthology, IEA based on SLC6A4 (Hsa)
- Mdr65 (Multi drug resistance 65): marker via orthology, IEA based on Abcb1b (Rno)
- tau (tau): marker via orthology, IEA based on MAPT (Hsa)
- Sap-r (Saposin-related): marker via orthology, IEA based on SFTPB (Hsa)
- Ance (Angiotensin converting enzyme): implicated via orthology, IEA based on ACE (Hsa) | marker via orthology, IEA based on Ace (Rno)
- Mdr50 (Multi drug resistance 50): marker via orthology, IEA based on Abcb1b (Rno)
- vn (vein): implicated via orthology, IEA based on NRG1 (Hsa)
- gbb (glass bottom boat): implicated via orthology, IEA based on Bmp7 (Mmu)
- CtsL2 (Cathepsin L2): marker via orthology, IEA based on CTSS (Hsa)
- Ance-3 (Ance-3): implicated via orthology, IEA based on ACE (Hsa)
- Octbeta2R (Octopamine beta2 receptor): implicated via orthology, IEA based on ADRB1 (Hsa)
- cocoon (cocoon): marker via orthology, IEA based on TARDBP (Hsa)
- scw (screw): implicated via orthology, IEA based on Bmp7 (Mmu)
- AdoR (Adenosine receptor): implicated via orthology, IEA based on Adora1 (Rno)
- dl (dorsal): marker via orthology, IEA based on RELA (Hsa)
- Ance-5 (Ance-5): implicated via orthology, IEA based on ACE (Hsa)
- TBPH (TAR DNA-binding protein-43 homolog): marker via orthology, IEA based on TARDBP (Hsa)
- Nos (Nitric oxide synthase): marker via orthology, IEA based on NOS2 (Hsa), NOS3 (Hsa) | implicated via orthology, IEA based on NOS3 (Hsa)
- Octbeta3R (Octopamine beta3 receptor): implicated via orthology, IEA based on ADRB1 (Hsa)
- CG10226 (uncharacterized protein): marker via orthology, IEA based on Abcb1b (Rno)
- Muc11A (Mucin 11A): marker via orthology, IEA based on MUC1 (Hsa)
- Mdr49 (Multi drug resistance 49): marker via orthology, IEA based on Abcb1b (Rno)
- glob1 (globin 1): implicated via orthology, IEA based on HBB (Hsa)
